I-SMAD binding
Bos taurus, Gene Ontology annotations

Binding to an inhibitory SMAD signaling protein.

Identifier: GO:0070411
Parent terms: is a SMAD binding
Aspect: molecular function
Evidence codes: IBA biological aspect of ancestor; IEA electronic annotation

Genes annotated directly (6):
- SMAD1 (SMAD family member 1): enables, IBA; IEA
- AXIN1 (axin 1): enables, IEA
- SMAD2 (SMAD family member 2): enables, IBA; IEA
- SMAD7 (SMAD family member 7): enables, IBA; IEA
- ACVR1B (activin A receptor type 1B): enables, IEA
- TGFB1I1 (transforming growth factor beta 1 induced transcript 1): enables, IEA

Genes annotated directly: enables, IBA (5):
AXIN2, SMAD4, SMAD9, SMAD3, SMAD5
